# syndromic X-linked intellectual developmental disorder Bain type

Organism: Mus musculus
Source: Rat Genome Database disease ontology annotations
Evidence codes: IAGP association of genotype and phenotype; ISO sequence orthology

A syndromic X-linked syndromic intellectual disability characterized by delayed psychomotor development, impaired intellectual development with behavioral abnormalities, and musculoskeletal and growth abnormalities that has material basis in heterozygous mutation in the HNRNPH2 gene on chromosome Xq22.1.

Genes annotated directly (1):
- Hnrnph2 (heterogeneous nuclear ribonucleoprotein H2): IAGP from MouseDO; ISO from OMIM

Identifier: DOID:0070538
Synonyms: Bain type of X-linked syndromic mental retardation; HNRNPH2-related neurodevelopmental disorder; HNRNPH2-RNDD; INTELLECTUAL DISABILITY, X-LINKED, SYNDROMIC, BAIN TYPE; Mental Retardation, X-linked, Syndrome, Bain Type; MRXSB
Parent terms: is a syndromic X-linked intellectual disability
